Organism: Homo sapiens
Source: DSigDB
Evidence: ChEMBL activity

Targets (2):
- ALDH1A1 (aldehyde dehydrogenase 1 family member A1): Potency 14125.4 nM
- EHMT2 (euchromatic histone lysine methyltransferase 2): Potency 44668.4 nM

Compound: physostigmine
